delayed onset of actomyosin contractile ring assembly
Schizosaccharomyces pombe, PomBase single-locus phenotype annotations

A cellular process phenotype observed in the vegetative growth phase of the life cycle in which actomyosin contractile ring assembly begins later than normal. Contractile ring assembly is the part of cytokinesis in which the actomyosin contractile ring is formed of actin, myosin, and associated proteins.

Identifier: FYPO:0000729
Synonyms: delayed actomyosin contractile ring assembly; delayed onset of actomyosin contractile ring assembly during vegetative growth; delayed onset of contractile ring assembly; delayed onset of cytokinetic contractile ring assembly; delayed onset of mitotic contractile ring assembly
Parent terms: is a abnormal actomyosin contractile ring assembly

Genes whose perturbation gives this phenotype (8):
- cdc12 (cytokinetic formin Cdc12): cdc12-P31A (amino_acid_mutation, Not assayed or wild type, microscopy) PMID:25688133; cdc12-delta24-36 (partial_amino_acid_deletion, Not assayed or wild type, microscopy) PMID:25688133
- cdc8 (tropomyosin): cdc8-27 (amino_acid_mutation, Not assayed or wild type, microscopy) PMID:20705466
- pdk1 (serine/threonine protein kinase Ppk21/Pdk1): pdk1delta (deletion, microscopy) PMID:15857958
- rng2 (IQ motif containing GTPase activating protein): rng2-CykFdelta (partial_amino_acid_deletion, Not assayed or wild type, microscopy) PMID:38041816; rng2-M1 (amino_acid_mutation, microscopy) PMID:21376595
- myo52 (myosin type V): myo52delta (deletion, cell growth assay) PMID:11359928
- mid1 (anillin-related medial ring protein Mid1): mid1-(1-580) (partial_amino_acid_deletion, Overexpression, microscopy) PMID:22427686; mid1-(1-100)-(401-580)-cdr2 (fusion_or_chimera, Not assayed or wild type, microscopy) PMID:22427686; mid1-(1-100)-(401-580) (partial_amino_acid_deletion, Overexpression, microscopy) PMID:22427686; 2 more
- cdc15 (F-BAR domain protein Cdc15): cdc15delta (deletion, microscopy) PMID:21422229
- dma1 (mitotic spindle checkpoint ubiquitin ligase Dma1): dma1+ (wild_type, Overexpression, Western blot assay) PMID:8978687
